Organism: Escherichia coli K-12
Source: Gene Ontology annotations
Aspect: biological process
Evidence codes: IEP expression pattern

Genes annotated directly (1):
- zraS (sensor histidine kinase ZraS): acts upstream of or within, IEP PMID:11243806; IEP PMID:26438879

GO term: cellular response to lead ion
Any process that results in a change in state or activity of a cell (in terms of movement, secretion, enzyme production, gene expression, etc.) as a result of a lead ion stimulus.
Identifier: GO:0071284
Parent terms: is a response to lead ion; is a cellular response to metal ion
